Organism: Saccharomyces cerevisiae S288C
Source: Gene Ontology annotations
Aspect: molecular function
Evidence codes: IBA biological aspect of ancestor; IDA direct assay; IEA electronic annotation; IMP mutant phenotype

Genes annotated directly (3):
- GIS1: enables, IMP PMID:17369256; IBA; IEA
- RPH1 (Rph1p): enables, IDA PMID:17369256; IMP PMID:17369256; IDA PMID:17371840; IMP PMID:17371840; 4 more
- JHD1: enables, IDA PMID:16362057; IMP PMID:17369256

GO term: histone H3K36 demethylase activity
Catalysis of the removal of a methyl group from a modified lysine residue at position 36 of the histone H3 protein. This is a dioxygenase reaction that is dependent on Fe(II) and 2-oxoglutarate.
Identifier: GO:0051864
Synonyms: [histone-H3]-lysine-36 demethylase activity; histone demethylase activity (H3-K36 specific); histone H3-K36 demethylase activity; histone H3-lysine-36 demethylase activity; histone H3-methyl-lysine-36 demethylase activity; histone-lysine (H3-K36) demethylase activity
Parent terms: is a 2-oxoglutarate-dependent dioxygenase activity; is a histone H3 demethylase activity
Child terms with annotated genes: histone H3K36me/H3K36me2 demethylase activity (1)
